FOXA2
Homo sapiens, miEAA, miRTarBase mature

microRNAs (12):
hsa-miR-6716-5p, hsa-miR-124-3p, hsa-miR-335-5p, hsa-miR-450a-1-3p, hsa-miR-187-3p, hsa-miR-1185-2-3p, hsa-miR-3167, hsa-miR-200a-3p, hsa-miR-876-5p, hsa-miR-1185-1-3p, hsa-miR-1290, hsa-miR-199a-3p
